# Top 500 downregulated genes for SARS-CoV-2 infection in human cornea from GSE164073

Organism: Homo sapiens
Source: Enrichr library COVID-19 Related Gene Sets 2021
Set type: gene sets from coronavirus studies: infection signatures, host interactors and screen hits
Resource: https://maayanlab.cloud/covid19/

Genes (488):
A2M, ABRACL, ACAN, ACTC1, ACTL6A, ADAMTS1, ADGRG6, AK5, ALDH1A1, ANLN, ANP32E, APOBEC3B, ARHGAP11A, ARHGAP18, ARL6IP1, ARSJ, ASF1B, ASPM, ATAD2, ATOH8, AUNIP, AURKA, AURKB, BAG2, BAMBI,
BDNF, BIRC5, BLM, BORA, BRCA1, BRIX1, BUB1, BUB1B, BZW1, C1GALT1C1, CA2, CACYBP, CBFB, CCNA2, CCNB1, CCNB2, CCNE2, CCNF, CCT2, CCT6A, CCT8, CDC20, CDC25A, CDC25C, CDC45,
CDC6, CDC7, CDCA2, CDCA3, CDCA5, CDCA7, CDCA8, CDH4, CDK1, CDK2, CDK7, CDKN3, CDT1, CENPA, CENPE, CENPF, CENPI, CENPK, CENPN, CENPO, CENPU, CENPW, CEP128, CEP55, CEP78,
CHAF1A, CHAF1B, CHEK1, CHMP1B, CHSY1, CIP2A, CKAP2, CKAP2L, CKS1B, CKS2, CLSPN, CMKLR1, CMSS1, COLEC10, COQ3, CORO1C, CRIM1, CSE1L, CSGALNACT1, CSGALNACT2, CSTF2, CTNNAL1, CTPS1, CXCL8, CYCS,
DARS2, DAW1, DBF4, DCK, DCPH1, DDAH1, DDIAS, DDX21, DEK, DEPDC1, DEPDC1B, DHFR, DIAPH3, DIO2, DIRAS3, DKK1, DLAT, DLGAP5, DMC1, DNAJB11, DNAJC9, DNMT1, DSG2, DSN1, DTL,
DUSP2, DUSP5, DUT, E2F1, E2F2, E2F8, EBNA1BP2, ECT2, EDN1, EGR1, EIF2S1, EIF3J, EME1, ENDOD1, EPB41L3, EPGN, ERCC6L, ERG, ERI1, ESCO2, ESPL1, ETF1, EXO1, EXOSC9, EZH2,
EZR, FABP5, FAM107B, FAM111B, FANCA, FANCB, FANCD2, FANCG, FANCI, FARSB, FEN1, FGFR2, FJX1, FOXM1, FZD4, G2E3, GALE, GAS1, GAS2L3, GATA2, GGCT, GINS1, GINS2, GINS3, GINS4,
GMNC, GMNN, GNG11, GNPNAT1, GPRC5A, GREM2, GRP, GSTCD, GTPBP4, GTSE1, HASPIN, HAT1, HAUS8, HDAC2, HERC4, HJURP, HMGB1, HMGB2, HMGB3, HMGN2, HMGN5, HMMR, HNRNPA2B1, HNRNPA3, HNRNPAB,
HNRNPH3, HNRNPR, HPD, HPRT1, HPSE, HSP90AA1, HSPD1, HSPH1, ID1, ID3, ID4, IL11, IL7R, INCENP, INHBB, IQGAP3, ITPRIP, JPT1, KIF11, KIF14, KIF15, KIF18A, KIF18B, KIF20A, KIF20B,
KIF22, KIF23, KIF24, KIF2C, KIF4A, KIFC1, KNL1, KNSTRN, KPNA2, LACTB2, LARP4, LBH, LIG1, LIMA1, LIMCH1, LIN9, LINS1, LMNB1, LMNB2, LRRC40, LRRC8C, LTV1, LXN, LY6K, LYAR,
MAD2L1, MAGOH, MAMDC2, MAPRE1, MCAM, MCM10, MCM2, MCM3, MCM4, MCM5, MCM6, MCM7, MCM8, MELK, MET, MIS18A, MKI67, MRPL13, MRPS30, MSH2, MTFR2, MTHFD1, MYB, MYBL1, MYBL2,
MYPN, MZT1, NASP, NCAPD2, NCAPD3, NCAPG, NCAPG2, NCAPH, NCEH1, NCKAP5, NDC1, NDC80, NDFIP2, NDNF, NECTIN3, NEDD9, NEFH, NEIL3, NEK2, NOG, NOL11, NOLC1, NOP58, NPR3, NR4A2,
NRAS, NRGN, NSD2, NUDCD1, NUDT15, NUF2, NUP107, NUP205, NUP37, NUP58, NUP88, NUP93, NUS1, NUSAP1, ODC1, ORC1, OSBP2, P3H2, PAK1IP1, PAPSS2, PAQR4, PARPBP, PBDC1, PBK, PCDH7,
PCLAF, PCNA, PDE4B, PDE4D, PFAS, PFKP, PGM2, PHLDA1, PIMREG, PITPNC1, PKMYT1, PLAT, PLK1, PLK2, PLK4, PLOD2, PLSCR1, PNPT1, POC1A, POLA1, POLE2, POLQ, POP1, PPAT, PRC1,
PRIM1, PRIM2, PRR11, PRRX2, PSG4, PSMC2, PSMC3IP, PSMC6, PSMD12, PSMD14, PSMD6, PTP4A1, PTTG1, PUM3, PVR, RACGAP1, RAD51, RAD51AP1, RAD54L, RANBP1, RBL1, RCAN1, RFC2, RFC3, RFC4,
RFWD3, RGS2, RGS4, RIBC2, RNASEH2A, RPS6KA6, RRM1, RRM2, RUMY2, SACK1D, SAMD11, SAPCD2, SCG2, SCLT1, SFPQ, SGK1, SGO1, SGO2, SH2D4A, SH3TC1, SHC4, SHCBP1, SHISA3, SKA1, SKA2,
SKA3, SLC16A4, SLC20A1, SLC35G2, SLC7A2, SMC1A, SMC4, SMS, SNAPC1, SNRPA1, SNRPB2, SNRPD1, SOCS2, SORD, SPA17, SPAG5, SPC24, SPC25, SPDL1, SPHK1, SRGN, SRP19, SRSF3, SRSF7, SSB,
SSX2IP, STAMBPL1, STIL, STMN1, SUCLG2, SULT1E1, SUV39H1, TACC3, TCF19, TCP1, TEDC2, TEX30, TGM2, TIMELESS, TIMM17A, TIPIN, TM4SF1, TMA16, TMEM132D, TMEM50A, TMPO, TMSB15A, TNC, TNFRSF11B, TOP2A,
TOX, TPRKB, TPX2, TRA2B, TRABD2A, TRAIP, TRAM1, TRIP13, TRMT6, TSLIG3B, TTK, TUBA1C, TUBB2A, TUBB6, TYMS, UBASH3B, UBE2C, UBE2N, UBE2S, UBE2T, UBE2V2, UCHL5, UHRF1, UTP3, VBP1,
VMO1, VRK1, WDHD1, WDR76, WFDC1, WNK4, WWC1, XRCC2, XRCC3, YWHAH, ZNF367, ZWILCH, ZWINT

Study: GSE164073
